Phenotype: ciliary membrane
Species: Drosophila melanogaster
Database: FlyBase phenotype annotations (phenotypic class, or the anatomical structure affected)

Genes whose perturbation gives this phenotype (4):
- btv (beethoven): btv<1> (absent, adult stage) PMID:37808471
- Cby (Chibby): Cby<1> PMID:22508513
- Cep290 (Centrosomal protein 290kDa): Cep290<1> (spermatogenesis) PMID:33370260
- DZIP1 (DZIP1): DZIP1<ΔC> (spermatogenesis) PMID:33370260
